# CAN508

Organism: Homo sapiens
Source: Probes & Drugs

Targets (5):
- CDK1 (cyclin dependent kinase 1): biochemical pActivity 4.36
- CDK4 (cyclin dependent kinase 4): biochemical pActivity 4.87
- CDK7 (cyclin dependent kinase 7): biochemical pActivity 4.59
- CDK9 (cyclin dependent kinase 9): biochemical pActivity 6.46
- CDK2 (cyclin dependent kinase 2): biochemical pActivity 4.7
